regulation of release of sequestered calcium ion into cytosol
Mus musculus, miEAA, miRPathDB GO Biological process mature

microRNAs (2):
mmu-miR-16-5p, mmu-miR-211-5p
